Set: Sudden Sensorineural Hearing Loss
Species: Homo sapiens
Database: Harmonizome dataset DisGeNET Gene-Disease Associations
Link: https://www.disgenet.org/browser/0/1/0/C4275242
Set type: disease
Association: gene-disease associations curated from genetic association studies
Measurement: genetic association by data aggregation from genome-wide association and other genetic association studies

Genes (71):
VEGFA IL10 PDE4D HDAC2 CAT C3 SLC26A5 SELE PON2 ESM1 TNF GPX3 GLS CLOCK GSTM1 SLCO6A1 IGF1 F5 APOE F2 GJB2 MTR MVP AGT MTHFR
NT5E SOD2 RBM45 NFKB2 PON1 ESR1 PRKCH EDN1 GSTT1 ICAM1 VCAM1 TNFRSF1B AQP5 GRHL2 DUSP1 PTX3 HLA-A MTNR1B LTA HLA-B CD14 VDR GPX1 IL1B TLR2
HLA-DRB1 PDE5A IL1A MIF VEGFC SERPINC1 HPGDS MARCHF1 SOD1 NOS3 COX8A GSTK1 SIN3A CYP1A1 MTRR AQP4 HSPA4 CFH FCRL3 IL6 CAV1
